HCC202
Homo sapiens, Harmonizome dataset CCLE Cell Line Gene CNV Profiles

disease: primary ductal carcinoma (Cell Line Ontology, CLO_0003649)

Set type: cell line
Association: gene-cell line associations by copy number variation of gene across cell lines
Measurement: copy number variation by microarray

High copy number (923):
ABHD15, EFCAB5, MIAT, ZNF674-AS1, MIR423, HUWE1, MTM1, CPD, TPST2, ZNF674, EOLA2-DT, ANKRD13B, MIR98, SLC6A4, EOLA2, MIR548J, CRYBA4, MTMR1, TSPYL2, MIRLET7F2, MIR2114, RIBC1, ASPHD2, BLMH, GOSR1,
MAMLD1, TP53I13, TFIP11, TMIGD1, HSD17B10, MIR3184, GPR173, IQSEC2, HPS4, SRRD, SMC1A, GIT1, SEZ6L, CORO6, KDM5C, CHST7, NSRP1, MYO18B, TOP1P2, PIWIL3, SGSM1, BBS10, OSBPL8, LGALS9, CSNK1E,
UNC79, SACK1F, LOC100130899, PPY2P, IFT20, TMEM97, GRAP2, KRT18P55, TNRC6B, ADSL, CARD8, NME2, NME1, NME1-NME2, MIR451A, MIR451B, ERAL1, FLOT2, RGN, NEK8, WNK3, MIR4732, PHF8, DHRS13, FAM120C,
FAM222B, CRYBB1, SSH2, MIR144, SLC9A7, TRAF4, MAGEA8, CALCOCO2, ATP5MC1, UBE2Z, MIR4522, WSB1, TBC1D3P5, KSR1, VMA12, VTN, SEBOX, MIR4723, PYY2, SARM1, NLK, CABIN1, SLC46A1, PRMT1, BCL2L12,
MCHR1, POLDIP2, TNFAIP1, SGSM3, NLRP5, ZSCAN5B, GALP, ZNF444, NLRP8, SPAG9, EPN3, SPATA20, MYCBPAP, CACNA1G-AS1, CHAD, RSAD1, ACSF2, UXT-AS1, LINC01545, ZNF157, SNORA11C, TIMP1, CDK16, RP2, ZNF41,
ARAF, IDS, CXXC1P1, USP11, EOLA1-DT, MIR4769, UBA1, SEZ6, JADE3, PHF12, UXT, RBM10, NDUFB11, CRYBA1, INE1, EOLA1, PRAC2, PRAC1, HOXB13, TTLL6, MIR3185, XYLT2, MRPL27, MIR196A1, TMEM92,
H1-9P, LRRC59, PPP1R9B, EME1, COL1A1, SGCA, LOC284080, DLX3, DLX4, NAP1L1, MBTD1, APOBEC3B, LYRM9, SYN1, ELK1, CFP, SPAG5, SPAG5-AS1, RSKR, ALDOC, SLC13A2, BLTP2, NUFIP2, MIR4523, DNAJB7,
MIR4766, ST13, TAOK1, ZIM3, DUXA, USP29, PDGFB, MIEF1, ENTHD1, ATF4, RPS19BP1, SNORD139, RPL3, SNORD43, SNORD83B, SNORD83A, CACNA1I, ZNF264, ZNF784, RBX1, XPNPEP3, ZNF865, ZNF524, CCDC106, U2AF2,
ZNF580, ZNF581, MRTFA, NLRP13, CBX7, APOBEC3H, APOBEC3G, APOBEC3F, NLRP4, ZNF787, NLRP11, ZNF542P, ZNF582-DT, ZNF583, ZNF582, ZSCAN5A, PIPOX, MYO18A, SAMD14, PDK2, NGFR, MIR10A, MIR4536-1, HOXB5, AFF2,
MAGEH1, HOXB1, HOXB4, HOXB3, OPHN1, USP51, FOXR2, RRAGB, HOXB2, HOXB-AS3, HOXB6, HOXB8, HOXB7, HOXB9, NXPH3, SLC35B1, SPOP, PHB1, ANKRD40, ABCC3, LUC7L3, APOBEC3A, ITGA3, NOS2, FOXN1,
UNC119, PIGS, SLC25A17, SKAP1, LOC100506472, TAB1, MGAT3, SYNGR1, APOBEC3C, APOBEC3D, CACNA1G, UBQLN2, GNGT2, ABI3, PHOSPHO1, TOB1-AS1, WFIKKN2, FLJ40194, TOB1, ZNF652, TSR2, FGD1, GNL3L, VCF2, MTRNR2L10,
PAGE3, PAGE5, SNRPD3, LRRC75B, GGT1, FAM117A, FLJ45513, TAC4, KAT7, SIM1, APOBEC3A_B, KCNA7, SNRNP70, EPN1, CBX6, DNAL4, NPTXR, FAM227A, CBY1, JOSD1, TOMM22, SUN2, GTPBP1, NLRP9, ZNF256,
C19orf18, ZNF606, B4GALNT2, IGF2BP1, SNF8, GIP, POM121L10P, KLF8, BCRP3, PAGE2B, TRO, PFKFB1, SNORA11, ITIH6, MAGED2, GUCD1, KDELR3, DMC1, KCNJ4, DDX17, GGT5, POM121L9P, ZNF418, ZNF8, MIR4754,
A1BG, ZNF497, A1BG-AS1, ZSCAN22, ZNF837, RHBDD3, EMID1, APEX2, ALAS2, LOC646862, ZNF584, ZNF573, KREMEN1, PAGE2, SLC27A5, ZBTB45, SUSD2, UPB1, ADORA2A, ADORA2A-AS1, ZNF132, GRIK2, ENPP7, USP17L1, SPECC1L,
NDUFV3, U2AF1, CBS, PKNOX1, ZFP30, ZNF781, ZNF571, ZNF607, ZNF875, CRYAA, MIR3653, SNORD125, AP1B1, GAS2L1, RASL10A, EWSR1, YIF1B, C19orf33, KCNK6, CATSPERG, WDR87, SPINT2, LOC644554, DPF1, PPP1R14A,
SIPA1L3, LOC100631378, MAGEA11, ASPH, ZNF324, ZNF446, ZNF324B, SOCS7, CHMP2A, TRIM28, UBE2M, ASCC3, CBX8, CBX2, MZF1, LOC100131691, CBX4, COL21A1, ZNF540, ZNF571-AS1, ZNF793, ZNF570, LOC400927, ZNF569, ZNF527,
LASP1NB, FBXO47, TMEM185A, GPR179, MRPL45, ZNF81, IL21R-AS1, GTF3C1, IL4R, ARHGAP23, COL26A1, DST, IL21R, GSDMB, MIR4734, MIR4726, SPMAP1, MIR4727, CWC25, LASP1, LRRC37A11P, EPOP, FBXL20, MED1, FLJ21408,
SRCIN1, GSG1L, EPHA1-AS1, PCGF2, RPL23, SNORA21, MLLT6, PIP4K2B, CISD3, PSMB3, LOC100131347, KDM8, NSMCE1, TCAF1, TBC1D16, CTAGE6, LOC154761, C16orf82, TUFM, MIR4721, ARL5C, RRN3P2, NFATC2IP, MIR4517, ZXDB,
IL27, APOBR, CLN3, XPO6, NUPR1, SGF29, SULT1A2, ZXDA, ZPBP2, CTAGE15, DDX52, CD19, RABEP2, ODF1, CNTNAP3B, SBK1, SULT1A1, ATXN2L, PLXDC1, LAT, SPNS1, TCAF2, UQCRBP1, RPS5, STAC2,
CACNB1, RPL19, HNF1B, FAAH2, AR, AMOTL2, KATNIP, SH2B1, ATP2A1, LOC100289092, LOC440434, CDK12, SPIN3, OR2T5, LINC02897, ZNF669, ZNF670, DNMT3L, ICOSLG, CFAP410, AIRE, PFKL, OR2L1P, OR2L5, OR2AK2,
SPIN2B, TDRD12, NEUROD2, ZNF496, VN1R5, NLRP3, OR2B11, SLC7A9, GCSAML-AS1, OR2W5, OR2C3, OR2G3, OR2G2, GCSAML, OR2T27, KRTAP10-1, KRTAP10-2, KRTAP10-3, TSPEAR-AS2, KRTAP10-5, KRTAP10-4, MIR3916, KRTAP10-7, ZNF267, ARMC5,
ZNF843, COX6A2, ITGAD, TGFB1I1, SLC5A2, SPIN2A, OR2L2, OR2L3, OR2T4, OR2M1P, OR2T33, OR2T12, OR2M7, OR14C36, OR2M2, OR2M4, OR2M3, OR2M5, OR14A16, OR2W3, OR1C1, OR11L1, TRIM58, OR13G1, OR6F1,
CSTB, LOC284837, RRP1, PDXK, RFPL4A, TRPM2, LRRC3-DT, LRRC3, CCND2, SSR4P1, OR14I1, KRTAP10-8, KRTAP12-2, KRTAP12-1, KRTAP12-4, KRTAP12-3, KRTAP10-9, KRTAP10-11, DIP2A-IT1, KRTAP10-12, LINC00319, ZNF124, LINC00163, PICSAR, SUMO3,
UBE2G2, PTTG1IP, KRTAP10-6, OR2G6, AHSP, YBX3P1, RUSF1, ITGAX, ITGAM, ZNF670-ZNF695, BCKDK, PYDC1, FUS, PYCARD, PRSS8, KAT8, PRSS36, TRIM72, OR2T6, KRABD5, OR2T8, OR2L8, CLUHP3, EHD3, YWHAEP7,
XDH, CAPN13, PWP2, GATD3, PPP1R1B, OR2T1, OR2T3, LINC00313, RRP1B, TRMT61B, LINC01547, SLX9, ITGB2, ITGB2-AS1, ZNF646, ZNF668, PRSS53, VKORC1, FAM66B, MIEN1, MIR4728, IKZF3, GRB7, ADARB1, C21orf58,
PCNT, MYADML, ZNF471, ZNF667-AS1, YBEY, LOC100862671, TRAPPC10, AGPAT3, KRTAP10-10, CAPN14, GALNT14, ERBB2, OR2L13, CDKN2A-AS1, LOC100129027, COL18A1-AS2, POFUT2, LOC642852, COL18A1-AS1, LOC100505716, FOSL2, STX4, SLC7A5P1, PNMT, TCAP,
TSLIG3A, QPRT, SPN, MCM3AP-AS1, LSS, MCM3AP, ZNF667, SIGLEC17P, SIGLEC7, AKAP10, CD33, SIGLECL1, PEG3, PEG3-AS1, MIMT1, PPP1CB, MIR4263, PCARE, FTCD, SPATC1L, BABAM2-AS1, DPY30, SMIM17, ZNF835, YIPF4,
NLRC4, SLC30A6, SRD5A2, FBXL19-AS1, MIR762, CTF1, BCL7C, MIR4519, DMRTA1, MIR4765, DNMT3A, SPDYA, LOC100271832, HSD3B7, STX1B, ORAI3, SETD1A, CLIP4, COL6A1, FBXL19, PGAP3, STARD3, CDKN2B, LOC730183, ALDH3A1,
C16orf54, ZG16, ZFP28, LOC613037, CORO1A, ZNF629, NT5C1B, RDH14, NT5C1B-RDH14, PHKG2, RNF40, CFAP119, PRRT2, MAZ, KIF22, PRMT2, SIGLEC9, IGLON5, MSGN1, ZIM2, NBDY, PLB1, CCDC121, LINC01239, TAOK2,
TMEM219, TLCD3B, FIMP1, ALDOA, DOC2A, HIRIP3, INO80E, SPAST, SIGLEC8, LOC645949, KCNS3, RBKS, MRPL33, PCBP3, SUPT7L, SERTAD4-AS1, UTP25, RASGRP3, MIR1301, SERTAD4, GTF3C2-AS1, CDKN2A, MIR4757, OSR1, G0S2,
HSD11B1, TOGARAM2, MIR4260, EIF2B4, LBH, SLC35F6, CENPA, FBRS, MTAP, SYT14, VSIG10L, NKG7, ETFB, LIM2, C19orf84, CLDND2, SNORA30, SRCAP, SIGLEC10, LOC100129083, TTC27, SLC47A2, ULK2, ZNF470, ALDH3A2,
CDIPT, CDIPTOSP, PAGR1, MVP, SEZ6L2, ASPHD1, YPEL5, RAD51AP2, SMC6, CAP2, VSNL1, GEN1, S100B, GPN1, CEACAM18, KCTD13, YPEL3, TBX6, PPP4C, MAPK3, GDPD3, PLXNA2, SLC4A1AP, TRAF3IP3, C1orf74,
IRF6, CAMK1G, LAMB3, POMC, SMG1P5, COL6A2, LINC00486, ABHD1, TCF23, PREB, CGREF1, PRR30, UCN, SLC30A3, MPV17, DNAJC5G, TRIM54, GTF3C2, CIMIP2C, CIB4, OST4, SFMBT2, KCNK3, SLC5A6, TMEM214,
MAPRE3, AGBL5, DTNB, FAM8A1, SPATA31H1, ZNF512, CDKN2B-AS1, MLIP-IT1, KDM1B, LPGAT1, KCNH1, SIGLEC6, SIGLEC12, BABAM2, ATRAID, ITIH5, SNX17, CD2BP2, DYRK3, MAPKAPK2, IL10, IL20, IL19, ZNF785, ZNF764,
ZNF688, ZNF689, ITIH2, KIN, ATP5F1C, TAF3, GATA3-AS1, GATA3, EPN2-AS1, EPN2-IT1, PRKCQ-AS1, LINC01530, LINC00954, TTC32, PRKCQ, KHK, EMILIN1, KIF3C, OTOF, SLC47A1, ASXL2, NUP153, LOC148696, MIR29C, MIR29B2,
VN1R1, ZNF17, ZNF749, RD3, LINC00467, TRAF5, CD34, NEK2, RCOR3, SLC30A1, CD55, IL24, IFT172, FNDC4, GCKR, NRBP1, KRTCAP3, ZNF417, KCNF1, SACK1B, TPMT, NHLRC1, NSL1, TATDN3, FLVCR1,
FLVCR1-DT, TSPEAR, VASH2, ANGEL2, TAF5L, URB2, ABCB10, ZNF175, ZNF586, MIR4429, SLC66A3, FLJ33534, CIMIP5, APOB, FCMR, YOD1, PFKFB2, PIGR, C4BPB, C4BPA, FCAMR, C1orf116, DPYSL5

Low copy number (1114):
TMEM255A, ZCCHC12, SNORA35, SLC6A14, SOWAHD, MIR1912, MIR1911, IL13RA2, IL13RA1, SLC25A5-AS1, MIR1298, CT83, UPF3B, LUZP4, MIR448, LONRF3, ZBTB33, RPL39, SNORA69, DENND5B, BLK, MIR764, AGTR2, ME1, RHOXF1,
FIG4, MIR1277, RNF113A, MIR1264, PGRMC1, NKAP, SLC25A5, NKAPP1, POU3F2, CCNC, PRDM13, MIR638, QTRT1, ILF3-DT, DNM2, COQ3, PNISR, C6orf58, FABP7, SMPDL3A, RSPO3, HINT3, RNF146, KIAA0408, MTCL3,
CLVS2, TRMT11, CENPW, RNF217-AS1, HEY2, HDDC2, LOC643623, RIPPLY2, COL12A1, LOC100506804, COX7A2, CYB5R4, IRAK1BP1, TPBG, IBTK, HMGN3-AS1, HMGN3, ELOVL4, LCA5, KLK15, TAAR5, TAAR3P, SNORA33, SNORD101, SNORD100,
RPS12, SLC18B1, LINC00326, STX7, VNN2, VNN3P, NMBR, MIR3662, TAAR6, TAAR8, BCLAF1, MTFR2, TCF21, LINC01312, NHSL1-AS1, MIR4465, CCDC28A, ADAT2, PEX3, CITED2, VTA1, LOC645434, MIR3668, FUCA2, LOC100132735,
LOC285740, HYMAI, SF3B5, LTV1, SRSF12, PNRC1, GJA10, PM20D2, GABRR1, CASP8AP2, LYRM2, RRAGD, MDN1, ZC2HC1B, CDC50A, LINC01010, SLC25A51P1, CD109, EEF1A1, KHDC3L, OOEP, DDX43, CGAS, MTO1, SLC17A5,
KHDC1, DPPA5, MIR30A, MIR30C2, OGFRL1, FAM135A, SDHAF4, KCNQ5-AS1, MIR4282, TSTD3P, COL9A1, TAAR9, RWDD2A, PGM3, SNAP91, ABRACL, REPS1, LGSN, PTP4A1, LOC100129620, SERINC1, TAAR1, TAAR2, VNN1, MIR2113,
NDUFAF4, GJA1, MMS22L, SLC35D3, LOC100130476, IL22RA2, OLIG3, PBOV1, STEEP1, RADX, PSMD10, SH2D1A, RIPPLY1, RAB40AL, PCDH19, TAF7L, NOX1, DNAAF6, RPL36A-HNRNPH2, TRMT2B, ARMCX6, ARMCX4, ARMCX3, ARMCX2, ARMCX1,
MIR4329, XIAP, LAMP2, ALG13, CSTF2, TNMD, HNRNPH2, PLS3, LOC100129520, CENPI, PRPS1, TRPC5OS, TIMM8A, TMEM35A, TBC1D8B, UBE2A, NDUFA1, ATP1B4, CT47A7, CT47A4, CT47A3, CT47A2, CT47A1, CT47A9, CT47A8,
GLUD2, MIR766, BTK, AKAP14, CUL4B, CT47B1, ZMAT1, SRPX2, CT47A6, CT47A5, RPL36A, PWWP3B, GLA, RBM41, VSIG1, XKRX, CAPN6, CT47A12, CT47A11, CT47A10, FBXL4, MCHR2-AS1, MCHR2, LOC643486, MRAP2,
USP45, TBX18, ECHDC1, RNF217, PRSS35, SENP6, PHIP, NT5E, SNHG5, SNORD50A, SNORD50B, SYNCRIP, HTR1B, TENT5A, HTR1E, ALDH8A1, SLC2A12, HMGA1P7, LOC100507462, LINC01277, ADGRG6, NHEG1, MIR4464, UBE2J1, RNGTT,
MIR3692, PLAGL1, RARS2, SLC35A1, AKIRIN2, SERAC1, SPACA1, LINC01590, GTF2H5, CGA, GJB7, MIR4643, ORC3, SNX9, MIS12, DERL2, LOC728392, LMBRD1, KHDC1L, LINC00472, HECA, DOP1A, UBE3D, AFF3, LINC01013,
MAS1, MIR548A2, ECT2L, RAB32, DCPH1, RMND1, KATNBL1P6, MYCT1, FBXO5, MTRF1L, ZBTB2, VIP, AKAP12, ULBP3, RAET1K, RAET1E, RAET1G, ULBP2, ULBP1, LRP11, AIRN, LOC729603, TFB1M, CLDN20, NOX3,
IYD, MIR3145, HEBP2, PERP, TNFAIP3, BEX4, BEX2, BEX3, KLHL13, DCX, RTL9, AMMECR1, TEAD4, TCEAL9, RNF128, MCTS1, GCOM1, DCAF12L2, SERTM2, NAP1L3, SYTL4, TCEAL2, TCEAL7, TCEAL5, TCEAL8,
KCNE5, TSC22D3, NXT2, C1GALT1C1, TEX13B, SEPTIN6, COL4A6, COL4A5, NKRF, CRIPTO3, SNORD96B, AMOT, MYZAP, MANEA, ILF3, FAXC, SYNJ2-IT1, CEP162, TTK, HSF2, TMEM244, ARHGAP18, MYO6, SNX14, EPM2A,
EPHA7, AHI1-DT, MYB, PHACTR2, MRPL18, PNLDC1, TCP1, SNORA29, SNORA20, ACAT2, LOC100129518, STX11, MAP3K7, CNR1, HBS1L, MIR4466, ANKRD6, SMIM8, LOC285762, FBXO30, MIR3918, DYNLT1, OSTCP1, SYTL3, SMAP1,
LOC153910, PHF3, TMEM181, PCSK6, WTAP, NXF5, SOD2, LOC100128176, RAET1E-AS1, RAET1L, NUP43, PPIL4, SLC22A1, CNKSR3, SEC63, FHL5, UFL1, RFPL4B, FAM229B, CCN6, TUBE1, IL20RA, ARFGEF3, ITPK1, BEX1,
KIAA1210, WDR44, RBMXL3, MORC4, DRP2, IRS4, CLDN2, FAM133A, TSPAN6, TRPC5, DDO, SLC22A16, IMPG1, GPR6, GPR63, PEX7, AMD1, GTF3C6, RPF2, SLC60A2, TRAF3IP2-AS1, TRAF3IP2, LINC01621, CFAP206, PDSS2,
ZNF292, SMLR1, ARG1, CCN2, CTAGE9, OR2A4, PDE7B, ENPP1, AHI1, TBPL1, TSG1, TMEM242, TAFA5, LOC100507557, EZR, TAGAP, THEMIS, LPAL2, SLC22A3, NUS1, LOC100287632, RFX6, PLN, VGLL2, ASF1A,
BRD7P3, PCMT1, LINC00898, TBC1D32, RGS17, ADGB, ZC3H12D, SUMO4, KATNA1, GINM1, STXBP5, IGF2R, TIAM2, SESN1, CEP57L1, SMPD2, ZBTB24, CD164, MICAL1, PPIL6, NR2E1, OSTM1, LINC00222, HS3ST5, LAMA4,
DOCK11, NUP62CL, ATG4A, GUCY2F, SLC25A43, ACSL4, CDC40, SYNJ2, TPD52L1, GSTM2P1, CDK19, SLC16A10, REV3L, MED23, ENPP3, CHRDL1, HIVEP2, FAM66E, MAN1A1, SAMD5, MID2, FUT9, NHSL1, NLRP1, RSPH3,
AGPAT4-IT1, PLG, AGPAT4, TSPYL4, CALHM5, CALHM6, NT5DC1, RSPH4A, GPRC6A, KPNA5, FAM162B, ZUP1, COL10A1, MCM9, SH3BGRL2, MIR3201, TAB2, MIR548B, CCDC170, SNX3, ARMC2, CCDC162P, SREK1, LOC284933, BCKDHB,
ARL13A, LHFPL1, NRK, NXF3, GARIN6, MIR3978, SAMD3, FILIP1, GRM1, LINC02901, C6orf163, MAP3K4, RWDD1, FNDC1, B3GAT2, SLC22A2, SCAF8, FRK, CALHM4, TPI1P3, TSPYL1, ALG12, MIR4535, PIM3, IL17REL,
FAM184A, UST, MARCKS, MROCKI, HDAC2, AK9, LINC00317, FOXO3, AKAP7, ESR1, TULP4, IFNGR1, METTL24, TMEM164, ALDH1A2, L3MBTL3, MAP3K5, EPB41L2, LINC00602, AFG1L, OPRM1, TBXT, TBP, PDCD2, PSMB1,
LRP2, ACR, PLEKHG1, COL19A1, MAPK8IP2, TRAPPC3L, DCBLD1, GOPC, PRR18, SFT2D1, MPC1, LOC100289495, MIR1913, ZBED4, LOC90834, LOC154449, MIR4644, DLL1, FAM120B, TUBGCP6, MOV10L1, LMF2, MIOX, SCO2, NCAPH2,
ADM2, SYCE3, KLHDC7B, EYA4, HTR2C, RNASET2, DHX33, CAHM, TEX13A, PAK3, SERPINA7, WASF1, HDAC10, MAPK12, BRD1, LINC00308, FYN, BACH2, PANX2, GABRR2, AIG1, MIR3939, ARSA, RPS6KA2-IT1, RAB5IF,
SLA2, TGIF2-RAB5IF, TGIF2, MYL9, GPR31, UTRN, C6orf120, DYNLT2, PHF10, ERMARD, CHKB-DT, THBS2, MAST4, CA10, DSN1, DKFZp451B082, STAG2, PKIB, MAPK11, SHPRH, LINC00320, IPCEF1, DSE, ADAM9, GOLGA7,
SHANK3, MAP7, IDO1, MLC1, LINC00242, LATS1, TYMP, ZNF675, TCIM, NDRG3, PPP1R14C, DEFB134, KLHL32, PACRG-AS1, XRCC6P5, DTHD1, PPA2, ADAM18, LINC00473, MIR4435-2HG, SFRP1, DACT2, C6orf118, LAMA2, AFDN-DT,
SLC35F1, AFDN, LPA, ADAM2, KCNK15, CCN5, MIR3646, TTPAL, LINC01260, PKIG, SERINC3, TUSC3, CEP43, PLXNB2, CHKB, DLGAP4, OSER1-DT, FITM2, GDAP1L1, R3HDML, SEC24D, LRCH2, OSER1, TCP10L3, MTCL2,
HGC6.3, RIMS4, GOLGA6L6, GOLGA8CP, LINC00208, DENND6B, TCP10L2, LINC00574, SLC2A10, TP53RK, KIF25, TTI1, LOC100287792, SLC35H1, CDH22, ZNF334, ZNF663P, OCSTAMP, ELMO2, MKRN7P, SLC12A5, NCOA5, CD40, TLDC2, SELENOO,
TRABD, SAMHD1, TTLL2, DEFB135, CRELD2, NBEAP1, NEIL2, ADIG, SNORA71C, SNORA71B, SNORA71A, SNORA71E, SNORA60, SNHG17, SNHG11, SNORA71D, RALGAPB, MROH8, BPI, KCTD8, TGM2, RPRD1B, VSTM2L, LINC00489, CCR6,
RNF122, DUSP26, JPH2, CBX1, MIR1203, SNX11, NFE2L1, MIR548AN, RPA4, WFDC12, WFDC5, KCNS1, YWHAB, STK4, ARID1B, WFDC9, WFDC10A, WFDC11, PI3, HNF4A, SEMG2, WFDC6, SPINT3, EPPIN, EPPIN-WFDC6,
WFDC10B, WFDC13, SLPI, RBPJL, SYS1, SDC4, TP53TG5, KIAA1755, CEP85L, LOC646214, LINC01193, UBE2C, TNNC2, SLC13A3, TTI2, MAK16, FRMD1, ROS1, ADA, DEFB136, LINC02880, PLTP, CTSA, PCIF1, MMP9,
SNX21, PPP2CB, PDE10A, UBXN8, SACK1D, GSR, RPN2, MANBAL, GHRH, NNAT, BLCAP, CTNNBL1, RBPMS-AS1, MIR152, COPZ2, CDK5RAP3, RTL4, TENM1, L3MBTL1, MYBL2, SRSF6, STK4-DT, PABPC1L, SEMG1, WFDC2,
PIGT, MATN4, PPP1R16B, SOBP, TRDN, ZNF595, ZDHHC14, HERC2P3, NRG1-IT3, TEX15, SCML4, DHX35, SBF1, GATA4, MIR3148, SARAF, SLC32A1, ACTR5, MBOAT4, LINC00589, WFDC3, DNTTIP1, ZSWIM1, SPATA25, NEURL2,
ZSWIM3, ACOT8, ZNF335, WDR27, SRC, RBPMS, TMEM200A, PNPO, PRR15L, SP2, GTSF1L, TOX2, IFT52, TOMM34, TBKBP1, KPNB1, TBX21, LEPROTL1, SMIM18, RPS17, GOLGA6L9, PURG, TPTE2P3, STXBP5-AS1, CXADRP2,
CTSB, DUSP4, LOC339568, TXLNB, INTS9, EXTL3, MIR4288, MIR4287, ESCO2, LINC02209, DCTN6, CHEK2P2, PBK, LBP, TBC1D22A, ZNF718, UNC93A, EMILIN3, LPIN3, NPEPPS, SP6, BTG3, LINC03147, C21orf91-OT1, MIR383,
SCRN2, LRRC46, MRPL10, RBL1, DBNDD2, FBXL17, FGL1, MIR3622A, MIR3622B, CLU, QKI, PLCG1, ELP3, CNOT7, ZDHHC2, FGF20, PNOC, FZD3, SGK1, MAFB, C8orf48, MIRLET7C, MIR99A, MIR125B2, ARHGAP40,
PPP6R2, TMPRSS15, C21orf91, WNK1, POFUT3, ANKRD20A11P, SYS1-DBNDD2, NAT2, MIR3926-2, MIR3926-1, CXADR, CHRNA2, TRIM35, FBXO16, CCDC25, PTPRK, SASH1, WRN, PNMA2, TOP1, ZHX3, LONRF1, VPS37A, ZNF395, ADAMDEC1,
KHDRBS2, KIF13B, LINC01549, GTF2E2, HSPA13, NAT1, ATP6V1B2, LZTS1, OSBPL7, PCM1, INTS10, LPL, LINC01558, EPHX2, LZTS1-AS1, NKX3-1, STC1, KCNQ5, NEFL, NEFM, ADAM7, LOC388813, SAMSN1-AS1, PDGFRL, MIR3667HG,
HMBOX1, NKX2-6, LOC100128993, SH2D4A, RBM11, ASAH1, SLC18A1, LOC286114, MRPL45P2, SCARA3, PTK2B, GNRH1, SLC35G5, ADRA1A, NUGGC, LOC391322, GSTT1, PPP1R3B, MIR4660, ERI1, SPINT4, NRIP1, TDH, SGK2, SAMSN1,
ABCC13, MIR124-1, MIR124-1HG, MIR597, NXN, FDFT1, PPP2R2A, KCTD9, CDCA2, ENTPD4, CLDN23, EBF2, LOC100507156, WFDC8, MIR1322, DPYSL2, TNFRSF10A, R3HCC1, TNFRSF10A-DT, MIR598, XPO7, NPM2, FGF17, DOK2, SFTPC,
REEP4, LGI3, MYL4, PHYHIP, MIR320A, POLR3D, PIWIL2, WNT3, BNIP3L, SYNE1, DEFA5, MTHFD1L, DOCK5, LOC286059, FAM167A-AS1, MSR1, FAM86B3P, LIPI, SORBS3, C8orf58, PDLIM2, BIN3-IT1, GFRA2, SOX7, ADAMTS9,
CHMP7, TNFRSF10D, MIR4659A, MIR4659B, WNT9B, NUDT18, HR, DMTN, EFCAB13, PRAG1, RHOBTB2, TNFRSF10B, LOC254896, DEFA3, ITGB3, IDO2, RPRML, MIR5089, LOC100287015, GOSR2, GS1-24F4.2, C8orf74, UTP18, AGPAT5, MOXD1,
FHIP2B, MTMR9, MIR5583-2, MIR5583-1, MFHAS1, CIMAP2, TRMT9B, DEFA4, BMP1, EGR3, CDC27, GOLGA8DP, PPP3CC, DEFB1, TNKS, MTUS1, NAA25, ERP29, TMEM116, TRAFD1, LOC157273, NF1P2, PRSS55, SLC7A2, SPATA32,
MAP3K14-AS1, NCAM2, ARHGAP27, LOXL2, SLC39A14, HOXD4, HOXD1, HOXD3, MIR10B, HAGLR, XKR5, PINX1, DEFA6, MAP3K14
